# transepithelial ammonium transport

Organism: Gallus gallus
Source: Gene Ontology annotations
Aspect: biological process
Evidence codes: IEA electronic annotation

The directed movement of ammonium ions from one side of an epithelium to the other.

Genes annotated directly: involved in, IEA (4):
RHBG RHCG SLC12A2 SLC9A4

Identifier: GO:0070634
Parent terms: is a transepithelial transport; is a nitrogen compound transport
